Organism: Homo sapiens
Source: Enrichr library Enrichr Submissions TF-Gene Coocurrence
Set type: genes that most often occur with a transcription factor in gene lists submitted by users
Resource: http://amp.pharm.mssm.edu/Enrichr

Genes (299):
ACIN1, ACLY, ACTB, ADAR, ADNP, AHNAK, APP, ARHGEF2, ARID1A, ARID1B, ARNT, ASH1L, ASXL1, ATM, ATP2A2, AURKA, AURKB, BAZ1B, BAZ2A, BCLAF1, BHLHE40, BPTF, BRCA1, BRD2, CAD,
CBX5, CCND1, CD44, CDC20, CDK1, CDKN1A, CDKN1B, CEBPB, CELSR1, CHD1, CHD2, CHD3, CHD4, CHD6, CHD7, CHD8, CHEK2, CLTC, CNOT1, COLEC11, CREB1, CREBBP, CSDE1, CSNK2A1, CTCF,
CTDSP2, CTNNB1, CUX1, DDOST, DDR2, DDX17, DDX5, DHX15, DHX8, DHX9, DIDO1, DNMT1, DNMT3A, DNPEP, DOT1L, DPYSL2, DST, DUSP1, DYNC1H1, E2F1, E2F2, EED, EEF2, EFNA2, EGR1,
EHMT1, EIF3A, EIF4B, EIF4G1, ENO1, EP300, EPRS1, EWSR1, EZH2, FANCA, FASN, FEM1C, FGFR1, FLNA, FLNB, FOS, FOXP1, FUBP1, GPI, GSK3B, GTF2I, GTF3C2, H2AX, HCFC1, HDAC1,
HDAC2, HHAT, HMGA1, HMGB2, HNRNPA1, HNRNPC, HNRNPH1, HNRNPM, HNRNPU, HOOK1, HOOK2, HSP90AA1, HSP90AB1, HSPA8, HTT, HUWE1, ID3, IGF1R, IKBKB, ILF2, ILF3, INTS3, ITM2C, JARID2, JMJD1C,
JUN, KAT2A, KDM1A, KDM2A, KDM2B, KDM5B, KHSRP, KIF11, KIF2C, KLF4, KMT2A, KMT2B, KMT2C, KPNA2, KPNB1, LBR, LDLR, LMNA, LMNB1, LRIG1, MACF1, MAPK1, MARCKSL1, MATR3, MCL1,
MCM2, MCM3, MCM5, MCM6, MCM7, MDC1, MDM2, MED12, MEF2D, MELTF, MGA, MKI67, MRPS12, MRPS7, MRTFA, MSH6, MTF2, MTOR, MYBL2, MYC, MYH9, NASP, NCAPD2, NCOA2, NCOA3,
NCOR1, NCOR2, NF1, NFIA, NFKB1, NIPBL, NOP56, NPM1, NR3C1, NSD1, NSD2, NUCLEOLIN, NUMA1, NUP133, NUP153, NXF1, OGT, PABPC1, PARP1, PBRM1, PDE4DIP, PDPK1, PIGU, PIK3R1, PITRM1,
PKM, PKN1, PLEC, PLK1, PNISR, POGZ, POLR1B, POLR1G, POLR2A, POLR2D, PRKCSH, PRNP, PRPF3, PRPF8, PRRC2C, PTEN, PTK2, PUM1, PXDN, RAD21, RBBP4, RBM14, RBM25, RBM39, RBM5,
RCC2, RERE, RIF1, RNF2, RPRD2, RTN4, RUNX1, RXRA, SAFB, SETD2, SF3B1, SF3B3, SFPQ, SGK1, SIN3A, SLC2A1, SMAD3, SMAD4, SMARCA4, SMARCC1, SMARCC2, SMARCD1, SMC3, SMG5, SNRNP200,
SP1, SPEN, SPTAN1, SRC, SRCAP, SRRM2, SRRT, SRSF1, SSRP1, STAT1, STAT3, STMN1, SUZ12, TAF1, TARDBP, TBL1XR1, TCERG1, TCF12, TCF3, TCF4, TCF7L2, TFRC, TMPO, TOP2A, TP53,
TPR, TRAF3, TRIM28, TRIM33, TRIO, TRRAP, TSC1, TUBB, TXNIP, UBAP2L, UBE4B, UBR5, UBTF, VCL, VIM, WNK1, XPO1, YBX1, YWHAE, YY1, ZBTB40, ZFHX3, ZFP36L1, ZMYND8

Gene set: SETDB1
